Brivanib alaninate
Homo sapiens, DSigDB

Evidence: text mining of abstracts

Genes named with it (1):
- VEGFA (vascular endothelial growth factor A): PMID 20103604, 21659627, 21289073, 20303261, 22983304
